Compound: Kinome_911
Species: Homo sapiens
Database: DSigDB
Evidence: kinase inhibitor profiling, Roche panel

Targets (1):
- CLK4 (CDC like kinase 4): Ki 10.0 nM
